GO0032367 intracellular cholesterol transport
Mus musculus, miEAA, miRWalk GO mature

microRNAs (13):
- mmu-miR-223-3p
- mmu-miR-19b-3p
- mmu-miR-425-5p
- mmu-let-7b-5p
- mmu-miR-24-3p
- mmu-miR-17-5p
- mmu-miR-301b-3p
- mmu-miR-758-3p
- mmu-miR-33-5p
- mmu-miR-26a-5p
- mmu-miR-9-5p
- mmu-miR-340-5p
- mmu-miR-362-5p
